Organism: Homo sapiens
Source: DisGeNET, all sources
Class: Disease or Syndrome

Score below 0.1, mostly text-mined (22):
- ACLY (ATP citrate lyase)
- AGER (advanced glycosylation end-product specific receptor)
- JAG1 (jagged canonical Notch ligand 1)
- RUNX2 (RUNX family transcription factor 2)
- ELF3 (E74 like ETS transcription factor 3)
- HMGB1 (high mobility group box 1)
- IL1B (interleukin 1 beta)
- IL1RN (interleukin 1 receptor antagonist)
- IL6 (interleukin 6)
- MMP13 (matrix metallopeptidase 13)
- PIK3CA (phosphatidylinositol-4,5-bisphosphate 3-kinase catalytic subunit alpha)
- PIK3CB (phosphatidylinositol-4,5-bisphosphate 3-kinase catalytic subunit beta)
- PIK3CD (phosphatidylinositol-4,5-bisphosphate 3-kinase catalytic subunit delta)
- PIK3CG (phosphatidylinositol-4,5-bisphosphate 3-kinase catalytic subunit gamma)
- MOK (MOK protein kinase)
- TNF (tumor necrosis factor)
- FGF18 (fibroblast growth factor 18)
- PRG4 (proteoglycan 4)
- GREM1 (gremlin 1, DAN family BMP antagonist)
- NOX4 (NADPH oxidase 4)
- LXN (latexin)
- DOT1L (DOT1 like histone lysine methyltransferase)

Disease: Post traumatic osteoarthritis
UMLS: C2894027
